Gene set: Anterior segment mesenchymal dysgenesis
Species: Homo sapiens
Database: Enrichr library Rare Diseases GeneRIF ARCHS4 Predictions
Set type: genes associated with a disease
Resource: https://www.ncbi.nlm.nih.gov/gene/about-generif

Genes (200):
ABL1, ADAM33, ADAMTS1, ADAMTS2, ADGRA2, AMOT, AMOTL1, ANGPTL2, ANTXR1, ARHGEF17, ATOH8, B4GALT2, BAG3, BMP1, CALD1, CALU, CAVIN1, CCDC80, CCN1, CCN2, CD151, CD248, CDC42EP1, CDH11, CDK16,
CHPF, CHPF2, CHST3, CKAP4, CLIC4, CNN3, COL12A1, COL16A1, COL1A1, COL1A2, COL3A1, COL4A2, COL5A1, COL5A2, COL6A1, COL6A2, COL6A3, COL8A2, COPZ2, CREB3L1, CRIM1, CRTAP, CSNK1E, CTNNA1, CYB5R3,
CYTH3, DAG1, DAPK3, DDR2, DKK3, DOCK1, EFNB2, EHD2, EMILIN1, EVC, EXT1, EXT2, FBLN1, FBLN2, FBLN5, FBN1, FERMT2, FKBP10, FKBP9, FN1, FOXD1, FRMD6, FSTL1, FZD2, GAS1,
GAS6, GNG12, GPC1, GPX8, HDLBP, HEG1, HEY1, HOXA11, HOXD13, HSPA6, HTRA1, ICMT, IGFBP4, IGFBP6, IGFBP7, IRF2BP1, ISLR, ITGB1, ITGB5, ITGBL1, JCAD, KANK2, KDELR2, KIF1C, KIRREL1,
LAMA4, LAMB1, LAMB2, LAMC1, LATS2, LGALS1, LMNA, LOX, LOXL1, LOXL2, LRP1, LTBP1, LTBP2, LZTS2, MAP4, MARVELD1, MFGE8, MMP14, MMP2, MOXD1, MRC2, MRGPRF, MXRA7, MXRA8, MYL9,
MYO1C, MYOD1, NDST1, NFATC4, NFE2L1, NIBAN2, NID1, NID2, NT5DC2, P3H3, PACSIN3, PALLD, PAMR1, PARVA, PCOLCE, PDGFRB, PDLIM7, PLOD1, PLPP3, PODN, POFUT2, PPIC, PRRX1, PRRX2, PTK7,
PXDC1, PXDN, RAB11FIP5, RAI14, RCN1, RCN3, RECK, RRAS, SCARA3, SCARF2, SEC61A1, SELENON, SEPTIN10, SEPTIN11, SEPTIN2, SERPINH1, SETD7, SH3BP4, SH3PXD2A, SH3PXD2B, SLC12A4, SMTN, SPARC, SRPX, SSC5D,
STC2, SYDE1, TAGLN, TAOK2, TEAD1, TEAD3, TGFB1I1, THBS2, TIMP2, TMEM47, TPM2, TPM4, TRAM2, TSPAN9, TUBB6, TWIST2, VASN, VEGFC, VIM, WNT5B, ZBTB47, ZCCHC24, ZNF503, ZNF703, ZNF768
